# P1.p(WBbt:0006889)

Organism: Caenorhabditis elegans
Source: WormEnrichr library Anatomic Associations WormBase 2018
Set type: genes associated with an anatomical structure

Genes (9):
- nhr-25 (Nuclear hormone receptor family member nhr-25)
- egl-17 (uncharacterized protein)
- ceh-20 (Homeobox protein ceh-20)
- sur-2 (Mediator of RNA polymerase II transcription subunit 23)
- ect-2 (Protein ECT2)
- ddb-1 (DNA damage-binding protein 1)
- lin-12 (lin-12/Notch intracellular domain)
- cki-1 (Cyclin-dependent kinase inhibitor 1)
- ref-2 (Zinc finger transcription factor ref-2)
